GO term: positive regulation of blood microparticle formation
Species: Macaca mulatta
Database: Gene Ontology annotations
Description: Any process that activates or increases the frequency, rate or extent of blood microparticle formation.
Identifier: GO:2000334
Synonyms: positive regulation of microparticle generation; positive regulation of microparticle release
Parent terms: is a positive regulation of developmental process; is a positive regulation of cellular component organization; is a regulation of blood microparticle formation
Regulates: positively regulates blood microparticle formation
Aspect: biological process
Evidence codes: IEA electronic annotation

Genes annotated directly (2):
- CD36 (CD36 molecule): involved in, IEA
- TNF (tumor necrosis factor): involved in, IEA
